Organism: Homo sapiens
Source: DrugCentral

Targets (14):
- ABCB1 (ATP binding cassette subfamily B member 1): transporter
- ABCC1 (ATP binding cassette subfamily C member 1 (ABCC1 blood group)): transporter
- ABCC2 (ATP binding cassette subfamily C member 2): transporter
- ABCC4 (ATP binding cassette subfamily C member 4 (PEL blood group)): transporter
- ABCC5 (ATP binding cassette subfamily C member 5): transporter
- ABCG2 (ATP binding cassette subfamily G member 2 (JR blood group)): transporter
- DHFR (dihydrofolate reductase): inhibitor; mechanism of action; pKi 8.92; enzyme
- FOLR1 (folate receptor alpha): pIC50 6.94; membrane receptor
- FOLR2 (folate receptor beta): pIC50 6.97; membrane receptor
- FPGS (folylpolyglutamate synthase): pIC50 5.49; enzyme
- HMGB1 (high mobility group box 1): pKd 7.62; nuclear other
- SLC19A1 (solute carrier family 19 member 1): pKi 5.46; transporter
- SLC46A1 (solute carrier family 46 member 1): pIC50 6.92; transporter
- TYMS (thymidylate synthetase): pKi 6.22; enzyme

Compound: methotrexate
